# increased susceptibility to Adenoviridae infection

Organism: Mus musculus
Source: Mouse Genome Informatics, Mammalian Phenotype annotations of single-gene genotypes

increase in the likelihood that an organism will develop ill effects from infection with an Adenoviridae virus or from components of or toxins produced by a Adenoviridae virus

Genes whose perturbation gives this phenotype (4):
- Ifnar1 (interferon (alpha and beta) receptor 1): Ifnar1<m1Btlr>/Ifnar1<m1Btlr>
- Eif2ak4 (eukaryotic translation initiation factor 2 alpha kinase 4): Eif2ak4<m1Btlr>/Eif2ak4<m1Btlr>
- Ifnar2 (interferon (alpha and beta) receptor 2): Ifnar2<m1Btlr>/Ifnar2<m1Btlr>
- Klrc1 (killer cell lectin-like receptor subfamily C, member 1): Klrc1<tm1Mmka>/Klrc1<tm1Mmka> PMID:25251060

Identifier: MP:0020931
Parent terms: is a increased susceptibility to viral infection; is a abnormal susceptibility to Adenoviridae infection
